GO term: peptidyl-lysine methylation
Species: Mus musculus
Database: Gene Ontology annotations
Description: The methylation of peptidyl-lysine to form either the mono-, di- or trimethylated derivative.
Identifier: GO:0018022
Parent terms: is a protein methylation; is a peptidyl-lysine modification
Child terms with annotated genes: peptidyl-lysine trimethylation (7); peptidyl-lysine monomethylation (7); peptidyl-lysine dimethylation (4)
Aspect: biological process
Evidence codes: IDA direct assay; IMP mutant phenotype; ISO sequence orthology

Genes annotated directly (3):
- Camkmt (calmodulin-lysine N-methyltransferase): acts upstream of or within, IMP PMID:26247364
- Setd7 (SET domain containing (lysine methyltransferase) 7): acts upstream of or within, IDA PMID:23509280
- Wdr5 (WD repeat domain 5): acts upstream of or within, IMP PMID:24051374

Genes annotated directly: involved in, ISO (6):
- Atpsckmt (ATP synthase C subunit lysine N-methyltransferase)
- Eef1akmt1 (EEF1A alpha lysine methyltransferase 1)
- Eef1akmt2 (EEF1A lysine methyltransferase 2)
- Eef1akmt3 (EEF1A lysine methyltransferase 3)
- Mettl21c (methyltransferase 21C, AARS1 lysine)
- Vcpkmt (valosin containing protein lysine (K) methyltransferase)

Further genes annotated to more specific terms (12):
- Antkmt (adenine nucleotide translocase lysine methyltransferase)
- Kmt2a (lysine (K)-specific methyltransferase 2A)
- Mettl18 (methyltransferase like 18)
- Eef2kmt (eukaryotic elongation factor 2 lysine methyltransferase)
- Ehmt1 (euchromatic histone methyltransferase 1)
- Setd2 (SET domain containing 2)
- Vcp (valosin containing protein)
- Smyd2 (SET and MYND domain containing 2)
- Ehmt2 (euchromatic histone lysine N-methyltransferase 2)
- Setd6 (SET domain containing 6)
- Aspscr1 (ASPSCR1 tether for SLC2A4, UBX domain containing)
- Kmt5a (lysine methyltransferase 5A)
